GO term: histamine oxidase activity
Species: Macaca mulatta
Database: Gene Ontology annotations
Description: Catalysis of the reaction: H2O + histamine + O2 = H2O2 + imidazole-4-acetaldehyde + NH4+.
Identifier: GO:0052598
Synonyms: 1H-Imidazole-4-ethanamine oxidase activity; 1H-Imidazole-4-ethanamine:oxygen oxidoreductase (deaminating) activity; histamine:oxygen oxidoreductase (deaminating) activity
Parent terms: is a diamine oxidase activity
Aspect: molecular function
Evidence codes: IEA electronic annotation

Genes annotated directly (1):
- AOC1 (amine oxidase copper containing 1): enables, IEA
